microRNA set: GO0042593 glucose homeostasis
Species: Homo sapiens
Database: miEAA, miRWalk GO mature

microRNAs (108):
hsa-miR-152-3p, hsa-miR-34c-5p, hsa-let-7e-5p, hsa-miR-125b-5p, hsa-miR-191-5p, hsa-miR-92b-3p, hsa-miR-204-5p, hsa-miR-124-3p, hsa-miR-23a-3p, hsa-miR-197-3p, hsa-miR-18a-3p, hsa-miR-182-5p, hsa-miR-215-5p, hsa-miR-20a-5p, hsa-miR-155-5p, hsa-miR-130b-3p, hsa-miR-30e-5p, hsa-miR-30c-5p, hsa-miR-92a-1-5p, hsa-miR-331-3p, hsa-miR-19b-3p, hsa-miR-145-5p, hsa-miR-192-5p, hsa-miR-129-2-3p, hsa-miR-26b-5p,
hsa-miR-34a-5p, hsa-miR-519c-3p, hsa-miR-302b-3p, hsa-miR-765, hsa-miR-106b-3p, hsa-miR-217-5p, hsa-miR-27b-3p, hsa-miR-1260b, hsa-miR-489-3p, hsa-miR-193b-3p, hsa-miR-33a-5p, hsa-miR-29b-3p, hsa-miR-7-5p, hsa-miR-1-3p, hsa-miR-330-5p, hsa-miR-744-5p, hsa-let-7c-5p, hsa-miR-340-5p, hsa-miR-17-5p, hsa-miR-21-5p, hsa-miR-766-3p, hsa-miR-148a-3p, hsa-miR-10b-5p, hsa-miR-92a-3p, hsa-let-7b-5p,
hsa-miR-15b-5p, hsa-miR-373-3p, hsa-miR-22-3p, hsa-miR-138-5p, hsa-miR-221-3p, hsa-miR-149-3p, hsa-miR-9-5p, hsa-miR-199b-5p, hsa-miR-302a-3p, hsa-miR-128-3p, hsa-miR-335-5p, hsa-miR-375-3p, hsa-miR-143-3p, hsa-let-7a-5p, hsa-let-7d-5p, hsa-miR-126-3p, hsa-miR-30b-5p, hsa-miR-34b-5p, hsa-miR-30a-5p, hsa-miR-337-3p, hsa-miR-24-3p, hsa-miR-151a-5p, hsa-miR-129-5p, hsa-miR-20b-5p, hsa-miR-185-5p,
hsa-miR-130a-3p, hsa-miR-449a, hsa-miR-652-3p, hsa-miR-302c-3p, hsa-miR-98-5p, hsa-miR-140-5p, hsa-miR-96-5p, hsa-miR-26a-5p, hsa-miR-424-5p, hsa-miR-93-3p, hsa-miR-223-3p, hsa-miR-320a-3p, hsa-miR-130b-5p, hsa-miR-301a-3p, hsa-miR-183-5p, hsa-miR-324-5p, hsa-miR-302d-3p, hsa-miR-99a-5p, hsa-miR-107, hsa-miR-18a-5p, hsa-miR-629-5p, hsa-miR-99b-3p, hsa-miR-148b-3p, hsa-miR-10a-5p, hsa-miR-222-3p,
hsa-miR-93-5p, hsa-miR-149-5p, hsa-miR-182-3p, hsa-miR-181a-5p, hsa-miR-615-3p, hsa-miR-16-5p, hsa-miR-451a, hsa-miR-218-5p
